PMC7747089 F1
Homo sapiens, Enrichr library PFOCR Pathways 2023

Study: PMC7747089
Set type: genes read from a pathway figure of a published paper
Resource: https://pfocr.wikipathways.org/

Genes (17):
- TYK2 (tyrosine kinase 2)
- IRF7 (interferon regulatory factor 7)
- JAK1 (Janus kinase 1)
- STAT1 (signal transducer and activator of transcription 1)
- TLR7 (toll like receptor 7)
- TLR3 (toll like receptor 3)
- IRF1 (interferon regulatory factor 1)
- MAVS (mitochondrial antiviral signaling protein)
- CH25H (cholesterol 25-hydroxylase)
- NOD2 (nucleotide binding oligomerization domain containing 2)
- STAT2 (signal transducer and activator of transcription 2)
- MYD88 (MYD88 innate immune signal transduction adaptor)
- IRF9 (interferon regulatory factor 9)
- IRF3 (interferon regulatory factor 3)
- TLR9 (toll like receptor 9)
- TLR8 (toll like receptor 8)
- OASL (2'-5'-oligoadenylate synthetase like)
